# eye anterior segment

Organism: Mus musculus
Source: Alliance of Genome Resources curated wild-type expression
Aspect: anatomical structure
Further genes annotated only to more specific terms: 1508

Genes expressed here (22):
- Acta2 (actin alpha 2, smooth muscle, aorta): (TS23, immunohistochemistry) PMID:19515997; (TS23, immunohistochemistry) PMID:26212757
- Adamts9 (ADAM metallopeptidase with thrombospondin type 1 motif 9): (TS20, knock-in reporter) PMID:27687499
- Adamtsl4 (ADAMTS-like 4): (TS28, RNA in situ) PMID:26405179; (TS24, RNA in situ) PMID:26405179
- Ankrd11 (ankyrin repeat domain 11): (TS22, immunohistochemistry) PMID:33996804
- Bsg (basigin): (TS20, immunohistochemistry) PMID:15037112
- Col2a1 (collagen, type II, alpha 1): (TS24, RNA in situ) PMID:9112989
- Col4a1 (collagen, type IV, alpha 1): (TS28, immunohistochemistry) PMID:27687499
- Foxi3 (forkhead box I3): (TS22, RNA in situ) PMID:23441037
- Gas1 (growth arrest specific 1): (TS20, RNA in situ) PMID:11456441; (TS22, RNA in situ) PMID:11456441; 1 more
- Gli1 (GLI-Kruppel family member GLI1): (TS23, RNA in situ) PMID:34353359
- Mirlet7d (microRNA let7d): (TS24, RNA in situ) PMID:31653921
- Myb (Myb proto-oncogene, transcription factor): (TS20, RNA in situ) PMID:8570177
- Nectin3 (nectin cell adhesion molecule 3): (TS23, RNA in situ) PMID:21769484; (TS21, immunohistochemistry) PMID:21769484; 1 more
- Otx1 (orthodenticle homeobox 1): (TS20, RNA in situ) PMID:8101484
- Pitx2 (paired-like homeodomain transcription factor 2): (TS23, immunohistochemistry) PMID:10822271; (TS20, immunohistochemistry) PMID:18367164
- Ptch1 (patched 1): (TS23, RNA in situ) PMID:34353359
- Ptn (pleiotrophin): (TS24, RNA in situ) PMID:30825522; (TS22, RNA in situ) PMID:30825522
- Slc16a1 (solute carrier family 16 (monocarboxylic acid transporters), member 1): (TS20, immunohistochemistry) PMID:15037112
- Slc7a8 (solute carrier family 7 (cationic amino acid transporter, y+ system), member 8): (TS24, RNA in situ) PMID:10610726
- Tlr7 (toll-like receptor 7): (TS20, immunohistochemistry) PMID:40521682
- Wfdc1 (WAP four-disulfide core domain 1): (TS24, RNA in situ) PMID:39947419
- Yap1 (yes-associated protein 1): (TS21, immunohistochemistry) PMID:27616714

Identifier: EMAPA:36594
Parent terms: part of eye
Child terms with annotated genes: cornea (628); lens (1170); ciliary body (137); iris (56); iridocorneal angle (2); eye trabecular meshwork (2); ciliary zonule (3)
